Organism: Mus musculus
Source: Alliance of Genome Resources disease annotations
Evidence codes: IEA electronic annotation

Associated genes (1):
- Sost (sclerostin): implicated via orthology, IEA based on SOST (Hsa)

Further genes annotated to more specific terms (1):
- Lrp4 (low density lipoprotein receptor-related protein 4)

Disease: sclerosteosis
A hyperostosis characterized by excessive bone formation most prominent in the skull, mandible, clavicle, ribs and diaphyses of long bones; bone formation occurs throughout life.
Identifier: DOID:0060251
Synonyms: Cortical hyperostosis with syndactyly; SOST
Parent terms: is a syndactyly; is a hyperostosis
Child terms with annotated genes: sclerosteosis 1 (1); sclerosteosis 2 (1)
